Set: pcg protein complex
Species: Homo sapiens
Database: Harmonizome dataset COMPARTMENTS Curated Protein Localization Evidence Scores
Description: A chromatin-associated multiprotein complex containing Polycomb Group proteins. In Drosophila, Polycomb group proteins are involved in the long-term maintenance of gene repression, and PcG protein complexes associate with Polycomb group response elements (PREs) in target genes to regulate higher-order chromatin structure. (Gene Ontology, GO_0031519)
Set type: cellular component
Association: protein-cellular component associations by integrating evidence from manual literature curation
Measurement: association by literature curation

Genes (31):
ASXL1, EZH2, RNF2, PCGF1, PCGF3, PCGF2, PCGF5, PCGF6, SUZ12, RBBP7, RBBP4, BMI1, RING1, EZH1, CBX4, AEBP2, CBX8, CBX7, CBX6, EED, CBX2, SCML2, HDAC2, PHC1, PHC3,
PHC2, BAP1, MTF2, CSNK2B, YY1, PHF19
